# talin binding

Organism: Gallus gallus
Source: Gene Ontology annotations
Aspect: molecular function
Evidence codes: IEA electronic annotation

Binding to a talin, a family of related cytoskeletal proteins that play a role in assembly of actin filaments and migration of various cell types.

Genes annotated directly (1):
- CORO2B (coronin 2B): enables, IEA

Identifier: GO:1990147
Parent terms: is a cytoskeletal protein binding
